Relations of Homo sapiens SPART in curated interaction databases, through Pathway Commons

SPART interacts with ACSL3 (IntAct/BioGRID) [PMID 19765186]; ACSL4 (IntAct/BioGRID) [PMID 19765186]; AIFM1 (IntAct/BioGRID) [PMID 19765186]; AKAP1 (BioGRID) [PMID 34079125]; APP (BioGRID) [PMID 21832049]; APPL1 (IntAct/BioGRID) [PMID 23414517]; BAP1 (BioGRID) [PMID 35446349]; C9orf78 (BioGRID) [PMID 35241646]; CALCOCO2 (BioGRID) [PMID 33545068]; CAPZB (BioGRID) [PMID 35271311]; CCNF (BioGRID) [PMID 36114006]; CETN2 (IntAct/BioGRID) [PMID 26638075]; CFTR (IntAct) [PMID 36012204]; CISD3 (BioGRID) [PMID 27499296]; CLEC16A (BioGRID) [PMID 36538041]; CLTC (IntAct/BioGRID) [PMID 19765186]; COPA (IntAct/BioGRID) [PMID 19765186]; COPS5 (BioGRID) [PMID 31950832]; COQ9 (BioGRID) [PMID 27499296]; CPSF7 (HPRD) [PMID 16055720]; CSNK2A2 (BioGRID) [PMID 35271311]; CUL3 (BioGRID) [PMID 35563538]; DAZAP1 (HPRD) [PMID 16055720]; DESI2 (IntAct/BioGRID) [PMID 32296183]; DNAJC11 (BioGRID) [PMID 33957083].
SPART interacts with DNAJC25 (BioGRID) [PMID 33957083]; DPH5 (BioGRID) [PMID 26344197]; DTX2 (BioGRID) [PMID 35198878]; DYNC1H1 (IntAct/BioGRID) [PMID 19765186]; EP300 (BioGRID) [PMID 33742100]; EPN2 (IntAct/BioGRID) [PMID 32296183]; EPS15 (BioGRID/HPRD) [PMID 16036216]; EWSR1 (HPRD) [PMID 16055720]; GBF1 (BioGRID) [PMID 31519766]; GPR35 (IntAct/BioGRID) [PMID 28298427]; HADHA (IntAct/BioGRID) [PMID 19765186]; HECW2 (IntAct/BioGRID) [PMID 28514442, 33961781]; HIP1 (IntAct) [PMID 32814053]; HSPA1A (BioGRID) [PMID 32687490]; HSPA1B (BioGRID) [PMID 32687490]; HSPA5 (IntAct/BioGRID) [PMID 19765186]; HSPA7 (BioGRID) [PMID 32687490]; HSPA9 (IntAct/BioGRID) [PMID 19765186]; HSPD1 (IntAct/BioGRID) [PMID 19765186]; HTT (IntAct) [PMID 23275563]; HYPK (BioGRID) [PMID 26344197]; IFITM1 (BioGRID) [PMID 34709727]; IMPDH2 (BioGRID) [PMID 34079125]; ITCH (IntAct/BioGRID/HPRD) [PMID 16055720, 19307600, 19580544, 19765186, 20504295, 28514442 and 1 more]; KIF5B (IntAct/BioGRID) [PMID 19765186].
SPART interacts with KLC2 (IntAct/BioGRID) [PMID 19765186]; KPNB1 (IntAct/BioGRID) [PMID 19765186]; LAMP2 (IntAct) [PMID 32814053]; LAMTOR1 (BioGRID) [PMID 34079125]; LMNB1 (IntAct/BioGRID) [PMID 19765186]; LRRK2 (IntAct) [PMID 31046837]; MAP1LC3B (BioGRID) [PMID 33545068]; MAP3K1 (BioGRID) [PMID 25260751]; MAPK6 (IntAct/BioGRID) [PMID 26972000]; MED20 (IntAct/BioGRID) [PMID 25281560]; NAA40 (BioGRID) [PMID 33916271]; NBR1 (BioGRID) [PMID 33545068]; NCBP2 (IntAct) [PMID 26382858]; NCL (IntAct/BioGRID) [PMID 19765186]; OTUB2 (IntAct/BioGRID) [PMID 32296183]; OTUD7B (IntAct/BioGRID) [PMID 32296183]; OTULIN (IntAct/BioGRID) [PMID 32296183]; PABPC1 (HPRD) [PMID 16055720]; PHB1 (BioGRID) [PMID 27025967]; PLEKHA4 (BioGRID) [PMID 31091453]; PLIN3 (BioGRID) [PMID 19307600, 23890011]; PML (BioGRID) [PMID 34795231]; POLK (IntAct/BioGRID) [PMID 28514442, 33961781]; PRKAR1A (IntAct/BioGRID) [PMID 32296183]; PRKN (BioGRID) [PMID 35256949, 35987950].
SPART interacts with RABGEF1 (IntAct/BioGRID) [PMID 32296183]; RAD17 (BioGRID) [PMID 33961781]; RAD23B (BioGRID) [PMID 26344197]; REEP5 (BioGRID) [PMID 33961781]; SEC16A (IntAct/BioGRID) [PMID 26496610]; SF1 (HPRD) [PMID 16055720]; SH3GLB1 (IntAct) [PMID 32814053]; SMAD2 (IntAct) [PMID 20195357]; SMARCE1 (HPRD) [PMID 16055720]; SMURF1 (IntAct/BioGRID) [PMID 19307600, 20804422, 28514442, 33961781, 34662580]; SMURF2 (IntAct/BioGRID/HPRD) [PMID 15231748, 19307600]; SQSTM1 (BioGRID) [PMID 33545068]; STAU1 (BioGRID) [PMID 36232890]; TBK1 (BioGRID) [PMID 37506885]; TIPARP (BioGRID) [PMID 35439318]; TRIM67 (BioGRID) [PMID 36215168]; TUBA1A (BioGRID/HPRD) [PMID 16945107]; UBA1 (IntAct) [PMID 25260751]; UBAC1 (IntAct/BioGRID) [PMID 32296183]; UBAP2 (HPRD) [PMID 16055720]; UBAP2L (HPRD) [PMID 16055720]; UBB (IntAct) [PMID 19765186]; UBC (BioGRID) [PMID 16196087]; UBE2N (IntAct) [PMID 25260751]; UBE2V1 (IntAct) [PMID 25260751].
SPART interacts with USP5 (IntAct/BioGRID) [PMID 32296183]; VIM (IntAct/BioGRID) [PMID 19765186]; VIRMA (BioGRID) [PMID 29507755]; WWOX (BioGRID) [PMID 24550385, 30619736]; WWP1 (IntAct/BioGRID) [PMID 19307600, 19580544, 19765186, 28514442, 31340145, 33961781]; WWP2 (BioGRID) [PMID 19307600, 25071155]; YOD1 (IntAct/BioGRID) [PMID 32296183]; ZFYVE9 (IntAct/BioGRID/HPRD) [PMID 15231748]; ZYX (BioGRID) [PMID 34079125].